# DNAJB5

Organism: Homo sapiens
Source: miEAA, miRTarBase mature

microRNAs (21):
- hsa-miR-378a-5p
- hsa-miR-129-1-3p
- hsa-miR-204-5p
- hsa-miR-623
- hsa-miR-186-3p
- hsa-miR-4755-5p
- hsa-miR-6846-3p
- hsa-miR-3622a-3p
- hsa-miR-320a-3p
- hsa-miR-5006-3p
- hsa-miR-5088-3p
- hsa-miR-4750-3p
- hsa-miR-1200
- hsa-miR-4446-5p
- hsa-miR-3622b-3p
- hsa-miR-215-5p
- hsa-miR-192-5p
- hsa-miR-129-2-3p
- hsa-miR-3667-3p
- hsa-miR-6859-3p
- hsa-miR-211-5p
